Structure: VB1
Species: Caenorhabditis elegans
Database: Alliance of Genome Resources curated wild-type expression
Description: Ventral cord motor neuron, innervates ventral body muscles, also interneuron in ring
Identifier: WBbt:0004643
Parent terms: is a VB neuron; is a retrovesicular ganglion neuron; is a nerve ring neuron

Genes expressed here (33):
- ace-2 (Carboxylic ester hydrolase): (Nematoda Life Stage, in situ reporter) PMID:26705699
- acr-2 (Acetylcholine receptor subunit beta-type acr-2): (Nematoda Life Stage, in situ reporter) PMID:33378642
- acr-5 (Acetylcholine receptor subunit alpha-type acr-5): (Nematoda Life Stage, in situ reporter) PMID:33378642
- ceh-100 (Homeobox domain-containing protein): (L4 larva Ce, expression assay) PMID:32814896
- ceh-12 (Homeobox domain-containing protein;Homeobox protein ceh-12): (Nematoda Life Stage, in situ reporter) PMID:17289921; (L4 larva Ce, in situ reporter) PMID:32814896
- ceh-18 (Homeobox protein ceh-18;POU domain protein): (L4 larva Ce, in situ reporter) PMID:32814896
- ceh-20 (Homeobox protein ceh-20): (L4 larva Ce, expression assay) PMID:32814896
- ceh-21 (Homeobox protein ceh-21): (L4 larva Ce, in situ reporter) PMID:32814896
- ceh-30 (Homeobox protein ceh-30): (L4 larva Ce, in situ reporter) PMID:32814896
- ceh-38 (Homeobox protein ceh-38;One cut domain family member): (L4 larva Ce, in situ reporter) PMID:32814896
- ceh-39 (Homeobox protein ceh-39): (L4 larva Ce, in situ reporter) PMID:32814896
- ceh-41 (Homeobox domain-containing protein): (L4 larva Ce, in situ reporter) PMID:32814896
- ceh-44 (Homeobox protein cut-like ceh-44): (L4 larva Ce, expression assay) PMID:32814896
- ceh-48 (One cut domain family member): (L4 larva Ce, in situ reporter) PMID:32814896
- ceh-58 (Homeobox domain-containing protein): (L4 larva Ce, expression assay) PMID:32814896
- ceh-74 (Homeobox domain-containing protein): (L4 larva Ce, in situ reporter) PMID:32814896
- ceh-82 (Homeobox domain-containing protein): (L4 larva Ce, in situ reporter) PMID:32814896
- ceh-88 (Homeobox domain-containing protein): (L4 larva Ce, in situ reporter) PMID:32814896
- ceh-89 (Homeodomain-only protein): (L4 larva Ce, expression assay) PMID:32814896
- cho-1 (High-affinity choline transporter 1): (Nematoda Life Stage, in situ reporter) PMID:26705699
- cog-1 (Homeobox domain-containing protein): (L4 larva Ce, in situ reporter) PMID:32814896
- dbl-1 (Protein dbl-1): (Nematoda Life Stage, in situ reporter) PMID:9847238
- del-1 (Amiloride-sensitive sodium channel subunit alpha;Degenerin del-1): (adult Ce, in situ reporter) PMID:28677525; (L4 larva Ce, in situ reporter) PMID:28677525; 3 more
- exc-7 (RRM domain-containing protein): (newly molted young adult hermaphrodite Ce, expression assay) PMID:32550450
- flp-3 (TPLGTMRF-amide): (dauer larva Ce, in situ reporter) PMID:33378642
- lin-41 (Protein lin-41): (Nematoda Life Stage, expression assay) PMID:35622497
- mab-5 (Homeobox protein mab-5): (L4 larva Ce, in situ reporter) PMID:32814896
- nsy-7 (Transcription factor nsy-7): (L4 larva Ce, in situ reporter) PMID:32814896
- pag-3 (Zinc finger protein GFI1 homolog pag-3): (Nematoda Life Stage, in situ reporter) PMID:9169852; (Nematoda Life Stage, immunohistochemistry) PMID:11923211
- unc-17 (Vesicular acetylcholine transporter unc-17): (Nematoda Life Stage, in situ reporter) PMID:26705699
- unc-62 (Homeobox protein unc-62): (L4 larva Ce, in situ reporter) PMID:32814896
- vab-3 (Paired box protein 6 homolog): (L4 larva Ce, in situ reporter) PMID:32814896
- zfh-2 (Zinc Finger and Homeobox;Zinc finger homeobox protein 4;Zinc finger protein): (L4 larva Ce, expression assay) PMID:32814896
